Organism: Schizosaccharomyces pombe
Source: Gene Ontology annotations
Aspect: biological process
Evidence codes: IGI genetic interaction

Genes annotated directly (1):
- cox18 (protein Cox18): involved in, IGI with UniProtKB:P53239 PMID:16911509

Further genes annotated to more specific terms (22):
bcs1 mba1 mdm10 mdm12 mim1 mim2 mmm1 mtx1 mtx2 oxa101 oxa102 sam50 SPOM_SPAC4H3.01 SPOM_SPBC3E7.11C tim10 tim9 tom20 tom40 tom5 tom6 tom7 tom70

GO term: protein insertion into mitochondrial membrane
The process that results in the incorporation of a protein into a mitochondrial membrane.
Identifier: GO:0051204
Synonyms: integral mitochondrial membrane protein localization; integral mitochondrial membrane protein positioning; localization of protein in mitochondrial membrane; positioning of protein in mitochondrial membrane; protein insertion into mitochondrion membrane; protein-mitochondrial membrane insertion
Parent terms: is a mitochondrial membrane organization; is a protein insertion into membrane; is a establishment of localization in cell; is a establishment of protein localization to organelle; part of protein localization to mitochondrion
Child terms with annotated genes: protein insertion into mitochondrial inner membrane from matrix (5); protein insertion into mitochondrial outer membrane (18)
